Disease: Endometrial Carcinoma
Species: Homo sapiens
Database: DisGeNET, all sources
UMLS: C0476089
Class: Neoplastic Process

Score 0.3 or more (73):
- MSH6 (mutS homolog 6)
- PTEN (phosphatase and tensin homolog)
- CDH1 (cadherin 1)
- FGFR2 (fibroblast growth factor receptor 2)
- MLH1 (mutL homolog 1)
- MSH2 (mutS homolog 2)
- PMS2 (PMS1 homolog 2, mismatch repair system component)
- POLD1 (DNA polymerase delta 1, catalytic subunit)
- ESR1 (estrogen receptor 1)
- SPOP (speckle type BTB/POZ protein)
- FBXW7 (F-box and WD repeat domain containing 7)
- POLE (DNA polymerase epsilon, catalytic subunit)
- MSH3 (mutS homolog 3)
- MLH3 (mutL homolog 3)
- CCND1 (cyclin D1)
- CTNNB1 (catenin beta 1)
- EGFR (epidermal growth factor receptor)
- ESR2 (estrogen receptor 2)
- PGR (progesterone receptor)
- VEGFA (vascular endothelial growth factor A)
- ARID1A (AT-rich interaction domain 1A)
- EZH2 (enhancer of zeste 2 polycomb repressive complex 2 subunit)
- MIR200C (microRNA 200c)
- ZEB1 (zinc finger E-box binding homeobox 1)
- IGF1R (insulin like growth factor 1 receptor)
- NFE2L2 (NFE2 like bZIP transcription factor 2)
- HOXA10 (homeobox A10)
- HSD17B2 (hydroxysteroid 17-beta dehydrogenase 2)
- CXCL8 (C-X-C motif chemokine ligand 8)
- CCL2 (C-C motif chemokine ligand 2)
- STAR (steroidogenic acute regulatory protein)
- CHD4 (chromodomain helicase DNA binding protein 4)
- CYP11A1 (cytochrome P450 family 11 subfamily A member 1)
- MTHFR (methylenetetrahydrofolate reductase)
- MYC (MYC proto-oncogene, bHLH transcription factor)
- CHFR (checkpoint with forkhead and ring finger domains)
- AKR1B10 (aldo-keto reductase family 1 member B10)
- BIRC5 (baculoviral IAP repeat containing 5)
- DCN (decorin)
- AKR1C1 (aldo-keto reductase family 1 member C1)
- PIK3R2 (phosphoinositide-3-kinase regulatory subunit 2)
- SEMA3F (semaphorin 3F)
- SIX1 (SIX homeobox 1)
- SRD5A2 (steroid 5 alpha-reductase 2)
- RNF43 (ring finger protein 43)
- AKR1B1 (aldo-keto reductase family 1 member B)
- ATR (ATR checkpoint kinase)
- EP300 (EP300 lysine acetyltransferase)
- MAX (MYC associated transcriptional regulator X)
- PAWR (pro-apoptotic WT1 regulator)
- PMS1 (PMS1 homolog 1, mismatch repair system component)
- SULT2B1 (sulfotransferase family 2B member 1)
- SEMA3B (semaphorin 3B)
- NRIP1 (nuclear receptor interacting protein 1)
- AXIN1 (axin 1)
- AKR1C3 (aldo-keto reductase family 1 member C3)
- TNFSF10 (TNF superfamily member 10)
- SUZ12 (SUZ12 polycomb repressive complex 2 subunit)
- PLXNA3 (plexin A3)
- JAZF1 (JAZF zinc finger 1)
- RNF144B (ring finger protein 144B)
- CDKN1C (cyclin dependent kinase inhibitor 1C)
- CUX1 (cut like homeobox 1)
- FH (fumarate hydratase)
- HOXA11 (homeobox A11)
- LASP1 (LIM and SH3 protein 1)
- MAP3K4 (mitogen-activated protein kinase kinase kinase 4)
- RAD21 (RAD21 cohesin complex component)
- TP53 (tumor protein p53)
- SOCS3 (suppressor of cytokine signaling 3)
- ABCC9 (ATP binding cassette subfamily C member 9)
- SRSF10 (serine and arginine rich splicing factor 10)
- TSPYL2 (TSPY like 2)

Score 0.1 to 0.3 (83):
AKT1 BRCA1 BRCA2 CYP19A1 PIK3CA HNF1B MUTYH PPARG CHEK2 NBN PTPRD SH2B3 KLLN AR BCL2 BMPR1A BRAF CD44 CDKN2A CYP1A1 CYP1B1 CYP17A1 EGF ERBB2 EVI2A
EXT1 BPTF FOXO1 MTOR GNRH1 GPER1 HIF1A IGF1 IL6 KRAS L1CAM MDM2 MMP2 MMP9 MRC1 MT-CO2 NCAM2 NF1 NTHL1 PIK3CB PIK3CD PIK3CG PTGS2 ATXN2 SDHB
SDHC SDHD STAT3 TGFB1 SSPN SKAP1 PROM1 ADIPOQ FCHSD2 PLPPR4 NDC80 SEC23B SMUG1 ZKSCAN5 GREM1 CD274 BCL11A CPVL EEFSEC FBXO11 PPP1R2C PPP1R14C NAV3 MUC16 CSMD2
OR9Q1 EIF2AK4 LINC02523 LINC00824 LINC02451 LINC02331 MTCO2P12 H3P10

Score below 0.1, mostly text-mined (1441):
BAX, COMT, PCNA, MAPK3, RASSF1, CCK, CDKN1B, EPHB2, LEP, MAPK1, SHBG, SULT1E1, TMED7, TICAM2, MIR205, TMED7-TICAM2, CDKN1A, DCC, ETV5, FGF2, IFI27, STMN1, PAX2, PIK3R1, PTPA,
PSMD9, SREBF1, TGFA, TWIST1, VIM, ZNRD2, DCTN6, DICER1, CASC2, H3P23, ACTB, AHR, ANGPT2, ATM, RUNX1, DNMT1, ESRRA, GNRHR, FOXA2, HSPA5, EPCAM, SMAD2, MET, PRL, CXCL12,
SRC, STK11, TCF4, CXCR4, CDC42SE2, MIR145, HOTAIR, PARP1, AMH, APC, BMI1, CASP8, CDK4, DNMT3B, FOS, GABPA, GHRH, HGF, HRAS, IL1B, LCN2, MGMT, MMP14, PAEP, POU5F1,
PPP2R1A, MAP2K7, RB1, RPL36A, S100A4, SLC2A1, SOX4, SPP1, TNF, WNT10B, LPAR2, SRA1, ERVW-1, ERRFI1, ACKR3, SOX17, BHLHE41, MIR204, MIR34A, MIR424, POU5F1P3, POU5F1P4, AGT, AGTR1, AKT2,
COL11A2, TYMP, EEC1, EIF4EBP1, ETS1, FASN, GSTP1, HDGF, HSD17B1, LEPR, CYP4F3, LTF, SMAD4, KITLG, MMP1, NEU1, NOTCH1, NPM1, OGG1, SERPINE1, PDCD1, ABCB1, PLAU, PLG, S100A6,
SMARCB1, TERT, TGFBR2, EZR, XRCC1, NEURL1, SCO2, CTCF, TBC1D9, SETD2, FOXP3, SLC12A9, ADIPOR2, FER1L4, TET1, NEAT1, MIR129-2, MIR152, MIR200A, MIR200B, MIR449A, ADM, ANXA2, BAAT, KLF9,
VPS51, CALR, CASP3, RUNX3, CCNB1, CDH13, CSF1, CSF2, CTSD, NQO1, LPAR1, EGR1, EIF4E, ELAVL2, ENG, ERCC2, ESRRG, FGF3, FGF7, FHIT, FLT4, GH1, GPI, GSTT1, FOXA1,
HES1, HSP90AA1, IFNB1, IGF2, IGFBP1, IL1A, JAK1, CD82, KDR, LPA, MCL1, MMP7, MRE11, ABCC1, MUC1, PAK1, PRKN, PGK1, HTRA1, RAD51, RAF1, RBL2, TRIM27, SKP2, SMARCA1,
AURKA, SULT1A1, TIMP1, TIMP2, TIMP3, PRDM2, PAX8, TAM, MBD2, MTA1, CHST3, NAPSA, KLK4, HDAC9, RAD50, NDRG1, WFDC2, CIB1, ZHX2, SIRT1, PDCD4, ATAD2, ADIPOR1, HSD17B7, LSR,
WWOX, UGT1A1, MMP26, INTS2, FTO, MUL1, ASRGL1, HTRA3, AZIN2, CTCFL, LINC00261, CBLL2, GADL1, MIR130B, MIR143, MIR203A, MIR21, MIR302A, MIR31, MIR490, COMMD3-BMI1, ABO, ADRA1A, ADRA2B, ALCAM,
AMHR2, APEX1, XIAP, APOE, FASLG, AQP2, STS, BARD1, BDNF, BGN, BRS3, CALCR, CASR, CAT, SERPINA6, CCNA2, CCND3, CCNE1, CCNG1, CD40, CDK1, CDC25A, CDC25C, CDK7, CDX2,
CGA, CGB3, CHEK1, CHI3L1, CKS1B, CLU, CCR7, COX8A, CLDN4, CREBBP, CRP, CSE1L, CSF1R, CSF3, VCAN, CYP3A4, DACH1, ACE, DHCR24, DUSP1, DUSP6, EDNRA, ELF3, EMP2, EMX2,
ENO1, EPHB4, ERBB4, ERCC1, MECOM, FGF1, FGR, VEGFD, FOLR1, FOSB, GHRHR, GPC3, GLO1, GLP1R, GPR42, NR3C1, GSK3B, GSTM1, H2AX, HGFAC, HMGB1, HMMR, NR4A1, HNF4A, HPN,
HSPA4, HTC2, IGFBP3, IGFBP7, CCN1, IL6ST, IL13, IL17A, INSR, JUN, JUNB, JUND, KISS1, KIT, KRT19, RPSA, LGALS3, LNPEP, MDM4, MMP11, MSI1, MSMB, MYBL2, NFKB1, GNE,
NME1, NTRK2, SERPINF1, PER1, PLAT, PLEK, PPIA, PRKAA1, PRKCA, PSMD10, PTPN6, PTPRN, RAC1, RARB, BRD2, RPE65, RRM2, S100A8, SATB1, CCL18, SLC2A3, SLC2A4, SLC6A8, SLN, SNAI1,
SNCG, SOAT1, SOX2, SOX9, SPARC, SSTR4, ST14, TAC1, TAFAZZIN, HNF1A, TCF7L2, TFAP2C, TFF3, TGFB2, TGFBR1, THBS1, NKX2-1, SUMO1, UCN, UGT2B7, NR1H2, UVRAG, VEGFB, VEGFC, XPA,
XPC, XRCC3, REEP5, HMGA2, SLC7A5, NCOA3, AXIN2, NR0B2, CUL3, TP63, NCOA1, URI1, TNFRSF11A, NRP2, SOCS2, NR1I2, ARHGEF7, SQSTM1, EBAG9, HAND2, THEMIS2, KDM4A, KEAP1, TOX4, LRPPRC,
ABCC4, PAK4, DLEU1, NCOA2, AGR2, KHDRBS1, CXCR6, PRDX3, CKAP4, PTP4A3, PTENP1, GALNT6, DKK1, KDM1A, BRD4, MAPK8IP2, PLA2G15, TMEFF2, PELP1, HPGDS, HTRA2, EFEMP2, ASCC1, LEF1, PPME1,
SIRT7, SPA17, EGLN1, MEG3, ACSS2, RETN, SALL4, ELAPOR1, TRIB3, RXFP1, LGR6, GAS5, MARCKSL1, GGCT, HAND2-AS1, WLS, PTGES2, KISS1R, ACCS, CCDC54, MIR22HG, WNT3A, YTHDC1, MTDH, CGB5,
CGB8, CKS1BP7, E2F7, MUC20, TUSC7, MACC1, MIR141, MIR142, MIR155, MIR182, MIR183, MIR195, MIR214, MIR222, MIR29B1, MIR29B2, MIR29C, MIR30C1, MIR30C2, MIR34C, MIR93, MIR148B, MIR337, MIR361, MIR429,
MIR410, MIG7, TDRG1, CDKN2B-AS1, MIR543, CD24, MIR1271, CCAT1, H3P40, SERPINA3, ABCA4, ACP1, ACTN4, ADARB1, ADD2, ADH7, ADSL, AFP, AGER, ALB, ALDH1A1, ALK, ALOX5, AMELX, ANG,
ANXA3, ANXA5, BIRC3, APOD, APRT, FAS, AQP1, AREG, RHOC, ARR3, ARRB1, ARRB2, ASCL2, ASS1, ZFHX3, ATF4, AXL, BAD, BAG1, BBS2, CEACAM1, BLM, ZFP36L1, BST2, KLF5,
BTG1, BUB1B, C1QBP, CA9, DDR1, CAD, CALB1, CALM1, CALM2, CALM3, CAMK4, CAPG, CASP1, CASP5, CASP7, CAV1, KRIT1, CD9, CD34, ENTPD1, CD47, CD68, CDC20, CDK2, CDK6,
CDK8, CDKN2B, CDO1, CEACAM5, CFL1, CFTR, CEACAM3, CEACAM7, CIDEA, CIRBP, CNR1, CLDN3, CLDN7, CRH, CRHR2, CRKL, CRY1, CSPG4, CTBP1, CTBP2, CCN2, CTLA4, CTNND1, CTSB, CTSL,
CTSV, CXADR, CYLD, CYP1A2, CYP3A7, CYP2B6, CYP2E1, CYP24A1, DAB1, DAB2, CD55, DAG1, DGKA, DAPK1, DDC, DDT, DDX3X, DDX5, DECR1, DFFA, DFFB, TIMM8A, DLX4, DNMT3A, DPP4,
DRD2, ATN1, HBEGF, E2F6, EDN1, EDNRB, EEC2, EFNA2, EPHA2, EIF4G1, EIF5, ELF1, ELF5, ELK3, EMP3, EPHB1, ERBB3, ERCC4, ERCC5, ERV3-1, ESRRB, ETF1, F2R, F2RL2, F10,
FANCD2, PTK2B, FAP, EFEMP1, FECH, FEN1, FGF4, FGF8, FGF9, FGF10, FGF13, FGFR1, FOXC1, FOXC2, FOXM1, FLI1, FLII, FLNA, FLT1, FLT3, FOLH1, FOLR2, FOSL2, G6PC1, GALR1,
GAS6, GATA3, GATA4, MSTN, GGT1, GHSR, GJA1, GJB1, GLI1, GLS, GNA11, GNA12, GNRH2, GOT2, SFN, UTS2R, CXCL1, CXCL2, GRP, PDIA3, GTF2H1, GZMA, HCRT, HDAC2, HFE,
HIVEP1, HLA-A, HLA-G, RBMXP1, HOXA9, HOXB3, HOXB9, HOXD13, HP, HPGD, HPR, PRMT1, HSD3B1, HSD3B2, HSD17B4, HSF1, HTR1B, HYAL1, IDH1, IFNAR1, IFNG, IGF2R, IGFBP2, IGFBP6, IL1RN,
IL4, IL5, IL6R, CXCR1, CXCR2, IL11, IL11RA, IL18, IDO1, INHA, INHBB, IRAK1, ITGA4, ITGAX, EIF6, KCNE1, KCNH2, KCNMA1, KCNN4, KIF5B, KLK1, KLRC3, KIFC1, KRT5, KRT17,
LAMC1, LDHA, LGALS1, LGALS3BP, LGALS7, LGALS9, LHCGR, LIF, LLGL1, LMNA, LPL, LPP, LRP1, LRP6, LTA, LYL1, SMAD7, MAL, MAOB, MBL2, MC4R, MDH2, MDK, MECP2, MAP3K1,
MFAP1, SCGB2A1, MKI67, AFDN, MME, MMP3, MMP12, MPO, MSN, MSR1, MST1, MT1E, MT2A, MTAP, MTNR1B, MUC4, MUC6, NCAM1, NDUFAB1, NEDD4, NELL1, NELL2, NF2, NFYA, NHS,
NID1, NOS3, NOTCH2, NOTCH3, NOTCH4, CCN3, NPY5R, NT5E, ROR1, ROR2, NTSR1, NUCB2, NUP98, ODC1, OSM, P2RY2, PCSK6, SERPINB2, PAX1, PDE7A, PDGFRB, PECAM1, PGAM2, PGC, PHB1,
PIN1, PKM, PLA2G1B, PLA2G2A, SERPINF2, PLK1, PLOD2, PLXNA1, PMS2P2, PNN, PON1, POU4F3, PPARD, PRB1, PRG2, PRKAA2, PRKAB1, PRKAR1A, PKN1, PRKDC, MAPK8, MAPK11, EIF2AK2, PRLR, PSG2,
PSMB8, PSMD4, PTCH1, PTGER4, PTPN7, PTPRA, PTPRC, NECTIN2, PVT1, RAP1GAP, RARA, RARRES1, RBL1, RBP1, OPN1LW, RELA, RELB, REN, RET, RIT1, RLN2, RNASE1, RORA, RPL10, RPL11,
RPL17, RPL22, RRBP1, SAI1, SCD, CCL3, CCL5, CXCL11, SDC1, MAP2K4, TRA2B, SGK1, SKP1, SLC1A5, SLC5A5, SLC6A2, SLC9A1, SLC12A4, SLIT3, SLPI, SNAI2, SMARCA2, SMARCA4, SMARCE1, SNCA,
FSCN1, SNRNP70, SOX1, SOX3, SOX11, SP1, SPAM1, SPG7, SPINT1, SPP2, SRY, SSRP1, SST, STC1, SULT2A1, SYT1, TACR1, TACR3, TAP1, TBX5, TRBV20OR9-2, TRD, TEAD1, TEAD4, TEK,
TERC, TERF2, TFAP2A, TFAP2B, NR2F1, TGFB3, LEFTY2, TGFBR3, TGM2, THBS2, TLR1, TLR2, TNXB, TOP2B, TP73, CRISP2, TSC2, TSNAX, TTF1, TTPA, TXN, TYMS, UBB, UBE2N, UCHL1,
SCGB1A1, UGT2B17, COL14A1, VDR, VHL, TRPV1, NSD2, WNT1, WNT2, WNT5A, XRCC2, YWHAZ, ZFPL1, ZIC2, CNBP, MZF1, ZNF154, ZNF177, DDX39B, BRD3, CCDC6, GPR68, SLC14A2, GATD3, RBM10,
H4C9, FZD6, H4C1, H4C4, H4C6, H4C12, H4C11, H4C3, H4C8, H4C2, H4C5, H4C13, H4C14, HYAL3, PLA2G6, GEMIN2, BHLHE40, TNFSF11, STC2, HSD17B6, IRS2, EIF3C, EIF3H, BECN1, HYAL2,
ABCC3, TNFSF12, TNFRSF10C, CREG1, FGF18, FGF17, IQGAP1, NRP1, CFLAR, PER2, SGPL1, BCL10, MBD4, HSPB3, NOL3, F2RL3, SEMA5A, ARTN, GPRC5A, CLDN6, CLDN1, ARHGEF1, COX7A2L, SCAF11, AURKB,
IL32, PIWIL1, SOCS6, KLF4, CD163, NHERF2, SLIT2, LPXN, NTN1, HOMER2, IL27RA, ADAMTS1, GDF15, BAG3, TRAF4, GNA14, SOCS5, MDC1, IPO13, GREB1, HERPUD1, MRPL19, SPOCK2, SPATA2, ZEB2,
GAB2, MAGI2, HS3ST2, MVP, NR1I3, AKT3, ABCF2, NR1H3, EDIL3, ADGRG2, ATP6AP2, TNK2, TSHZ1, PSME3, TRIM13, FLOT1, MSLN, LILRB2, APBB3, IRAG1, TRIM22, TUBA1B, YAP1, SPON1, PRMT5,
FST, HOXB13, IPO8, ATG7, AGPAT2, OLFM4, DPYSL4, MRPL28, TXNIP, SPINT2, CGRRF1, DLL3, CHL1, NES, KDM5B, HPSE, PGRMC1, NMU, PPARGC1A, SUB1, STIP1, RAB32, PIM2, UBE2C, TOPBP1,
WDR45, FSTL1, SLC2A6, KLK8, KLF12, MGLL, DLGAP4, MMRN1, SIRT2, TPX2, KDM4B, SETD1B, KDM6B, SATB2, NEDD4L, SIRT5, SIRT4, SIRT3, TRAM1, HAAO, SCRIB, NUP62, CADM1, QPCT, TNFAIP8,
KLK5, PRDX5, PART1, POT1, TSLIG3A, GORASP2, TES, PTPN18, NUPR1, LATS2, AATF, RNU1-1, STEAP1, FOXD3, LAT, DKK3, SESN1, RBMX, BHLHE22, RPS6KA6, UBE2S, SGSM3, TRDJ1, TRDD3, TRDC,
SLC27A6, MRPS18B, NTMT1, MACROD1, C1GALT1C1, DROSHA, NXT1, BRD7, UHRF1, NOP53, POLR1H, NOX4, BHD, ABHD5, JPT1, EGFL7, DCTN4, COPZ2, RXFP3, TNFRSF12A, CHST15, ZMYND10, SIRT6, MED15, SUFU,
ERAP1, IL17D, NUDT9, TLR9, SOX18, WNT4, KRT20, TRIM44, TET2, PAQR5, PGPEP1, BCOR, CASZ1, TUG1, ANKRD40CL, ANO1, PIWIL2, LAPTM4B, HJURP, ZNF331, MAML3, SOX6, ENOSF1, OTUB1, THUMPD1,
CACNA2D3, ST6GALNAC1, PAG1, USE1, PBK, MYDGF, SUSD2, GPCPD1, GKN1, PARD3, TCEAL7, CELF4, KIF15, CHPT1, CTNNBIP1, PCBP4, ANO2, DOLPP1, SLC39A10, DANCR, ARID1B, MIB1, IGSF9, SEMA6A, PCDH10,
CIP2A, DENND1A, METTL14, SCUBE2, SCAF1, KMT2C, IL21, THADA, PCGEM1, C19orf33, GOLPH3, SMOC2, VSIR, CPEB1, GORASP1, GINS3, DEPTOR, MARCHF7, WNK1, GATM, UBE2Z, DHRS11, FSD1, CDC73, SLC52A2,
FAT4, VTCN1, CCDC7, CAMKMT, NANOG, DHDDS, ERMP1, PDGFD, WNT10A, COASY, TNKS2, PDCD1LG2, POLR1HASP, SLC38A1, ARHGAP24, SOX7, FSD1L, KAT8, MINDY4, TCHP, ING5, ELOF1, PROK1, JPH4, SPZ1,
HAVCR2, ATAD1, RITA1, SNHG12, PAQR8, SLC22A16, TSPYL5, FHDC1, KNSTRN, STARD13, CABLES1, DPH7, DNER, CAVIN3, NLRP3, MARCHF3, CTHRC1, LRG1, PRAP1, H4C16, SOCS4, CEP20, DYNLL2, SIRPA, PWAR1,
PDIK1L, PLB1, GPBAR1, SGO1, DAB2IP, USP51, PAQR7, TMPRSS6, DDX53, BICDL3P, NLRP7, TET3, PRSS55, ARMC3, MARCHF8, SACK1B, IL27, RICTOR, NIFK-AS1, TIPRL, LYPD5, ZC3H12D, HSD17B13, PWAR4, SLC27A1,
MALAT1, OGFRP1, MIRLET7C, MIR100, MIR106A, MIR106B, MIR107, MIR10B, MIR124-2, MIR125A, MIR126, MIR134, MIR137, MIR139, MIR146A, MIR148A, MIR15A, MIR17, MIR181A2, MIR181C, MIR184, MIR199B, MIR211, MIR215, MIR22,
MIR221, MIR23A, MIR23B, MIR27A, MIR27B, MIR29A, MIR299, MIR320A, MIR34B, MIR98, MIR99A, TNFSF12-TNFSF13, ZYG11A, NR2F1-AS1, MIR135B, MIR302B, MIR326, MIR340, MIR367, MIR372, MIR373, MIR381, MIR423, H4C15, MIR20B,
MIR409, MIR202, MIR494, MIR495, MIR522, MIR503, MIR505, HYCC1, UCA1, CXADRP1, PRB2, LGALS7B, GGTLC5P, MIR449B, MIR582, MIR612, MIR616, MIR646, MIR652, MIR663A, GGTLC3, CARMN, POTEF, GGT2P, CCR2,
PMS2P6, GGTLC4P, LINC01220, POU5F1P5, SNHG8, VTRNA2-1, MIR873, MIR301B, MIR940, MIR944, MIR190B, MIR887, SLC2A3P1, ERVV-2, MIR1247, MIR1202, FAS-AS1, MIR663B, MIR761, HOTTIP, MIR3200, LASP1NB, LINC00958, SNHG16, LINC01016,
RPL17-C18orf32, ERVK-20, PCAT1, ERVK-18, HEIH, FALEC, LINC-ROR, LSINCT5, BLACAT1, CHL1-AS1, GATD3B, LINC01170, LINP1, ERVK-32, LOC110806263, H3P9
